# arginine biosynthesis IV

Organism: Mus musculus
Source: MouseCyc, ConsensusPathDB

Genes (6):
Asl, Ass1, ENSMUSG00000108799, Glud1, Oat, Otc
